Fos (Fos proto-oncogene, AP-1 transcription factor subunit) (part 6 of 6)
Mus musculus, UniBind robust binding sites

Method: ChIP-seq peaks with a well-placed motif match, within 1000 bases of a transcription start site; from most of the collection's experiments

Genes with a site, most supported first, continued:
Diaph1, Rnf14, Gm50344, Ndfip1, Spry4, ENSMUSG00000118257, ENSMUSG00000085289, ENSMUSG00000118117, Prelid2, Lars1, Dpysl3, ENSMUSG00000117902, Mcc, A930012L18Rik, ENSMUSG00000118013, Gm4840, ENSMUSG00000118002, Fem1c, Dtwd2, Gm16283, Srfbp1, Snx24, Gramd2b, Phax, Aldh7a1,
Lmnb1, ENSMUSG00000087597, Gm19519, Slc12a2, ENSMUSG00000097324, Adrb2, Gm9949, Atp8b1, ENSMUSG00000118163, Malt1, Gm50462, Sec11c, Ccbe1, Gm15958, Mc4r, Chmp1b, Gm50169, Impa2, Psmg2, Cep76, Ptpn2, ENSMUSG00000064706, Gm50219, Mbd2, Gm31908,
Gm50126, Gm17943, Elac1, Mbd1, Cfap53, Acaa2, Smad7, Gm20544, ENSMUSG00000118164, Smad2, Gm50284, Gm50197, Atp5f1a, Haus1, Setbp1, Gm50176, Mbp, Zfp236, ENSMUSG00000117888, Gm52988, ENSMUSG00000118060, Tshz1, Ptgr3, Zfp407, Cndp1,
Gm50404, Rttn, Mir6359, Cpt1a, ENSMUSG00000117739, Gm50327, Pitpnm1, Tbc1d10c, Ppp1ca, Gm50230, A930001C03Rik, Ctsf, B4gat1, Gm50388, LOC132660285, Eif1ad, Banf1, Sart1, ENSMUSG00000117959, Tsga10ip, Drap1, AI837181, ENSMUSG00000117966, Snx32, Gm50315,
Ehbp1l1, Gm16538, Znrd2, Gm50387, Scyl1, Dpf2, Gm42067, Cdc42bpg, Men1, Slc22a12, Gpr137, Bad, Macrod1, Gm17227, Lgals12, ENSMUSG00000086174, Tex54, Mir6992, Tmem179b, Zbtb3, Bscl2, Uqcc3, Gm50346, Fads2, ENSMUSG00000117700,
Myrf, Dagla, Syt7, Cpsf7, Ddb1, Tkfc, Tmem109, Ms4a20, Gm28935, ENSMUSG00000099757, Oosp1, Mrpl16, Or4d6, Or5a3, Gnaq, ENSMUSG00000046388, Rfk, ENSMUSG00000118270, Pcsk5, ENSMUSG00000053279, Gm52981, Ptar1, Gm50310, Fxn, Gm16216,
Pip5k1b, ENSMUSG00000117979, Dock8, Gm50376, Gm50114, ENSMUSG00000089952, Slc1a1, Gm50425, ENSMUSG00000068466, Insl6, Ermp1, Il33, Uhrf2, 9130016M20Rik, Asah2, Sgms1os1, Pten, Gm29946, Ankrd22, Gm26902, Gm50173, Pank1, ENSMUSG00000087579, Tnks2, A330032B11Rik,
Cyp26a1, Ffar4, Fra10ac1, Gm27042, Gm23113, Morn4, Marveld1, Gm16541, Gm34636, Entpd7, Cyp2c23, Cwf19l1, ENSMUSG00000117848, Btrc, ENSMUSG00000114673, Fbxw4, Hps6, Borcs7, Ina, Gm19557, Stn1, Slk, Cfap58, ENSMUSG00000089004, 4833407H14Rik,
Gm16299, Gpam, ENSMUSG00000118099, Acsl5, Zdhhc6, Vti1a, Tcf7l2, Trub1, Gm50285, Hspa12a, Emx2, Emx2os, Nanos1, Grk5, Meig1, Suv39h2, ENSMUSG00000087355, Phyh, A230108P19Rik, Gm38386, Gm37340, Gm13254, 1700061F12Rik, Il2ra, Mir511,
Cacnb2, ENSMUSG00000075525, Gm37437, Gm38257, Mir7655, Gm13339, Gm13340, Apbb1ip, Pdss1, ENSMUSG00000069136, Gm13357, Yme1l1, Cacna1b, Zmynd19, Nelfb, Tmem210, Dpp7, Tmem141, Camsap1, Tmem250, Qsox2, Dnlz, ENSMUSG00000086779, Card9, Inpp5e,
Agpat2, Gm23969, Rexo4, ENSMUSG00000085766, Olfm1, Gtf3c5, Ddx31, Gtf3c4, Med27, Gle1, Dync2i2, Spout1, Nup188, Dolk, Crat, Cstad, Gm32316, Prrx2, Hmcn2, Prdm12, ENSMUSG00000085224, Bbln, Naif1, Fpgs, Niban2,
Gm13523, Rpl12, Slc2a8, Garnl3, ENSMUSG00000086904, Pbx3, B3galt9, Rab14, Gsn, Stom, Gm43761, Ttll11, Morn5, Ndufa8, Pdcl, Lhx2, Golga1, Gm16523, Mir5129, ENSMUSG00000098367, Acvr2a, Epc2, Gm13488, 1700057H21Rik, Nmi,
Rprm, Gpd2, ENSMUSG00000054181, Baz2b, ENSMUSG00000086603, Gm13571, Ly75, Itgb6, Slc4a10, Gm13590, Gm22020, Cobll1, ENSMUSG00000086881, Mir7224, Gm37747, Dcaf17, Mettl8, Cybrd1, Dlx1as, ENSMUSG00000064263, Gm13739, Gpr155, ENSMUSG00000087176, Hoxd1, Mtx2,
Nfe2l2, E030042O20Rik, Rbm45, Cerkl, Nup35, ENSMUSG00000064193, Gm22652, Calcrl, Tfpi, Selenoh, Slc43a1, Or4c116, Ptpmt1, Spi1, Nr1h3, Acp2, ENSMUSG00000086206, Cstpp1, Ckap5, Ambra1, Mdk, Mir6999, Creb3l1, ENSMUSG00000087018, Cd82,
Gm27027, Ttc17, 2810002D19Rik, Gm13872, ENSMUSG00000083495, Fbxo3, 4931422A03Rik, Platr14, Eif3m, Gm13901, Ano3, Nutm1, Nop10, ENSMUSG00000096764, Ryr3, ENSMUSG00000087106, Zfp770, Gm13973, Meis2, Fsip1, Bub1b, Knstrn, Gchfr, Dnajc17, Zfyve19,
Spint1, Rhov, Gm25857, Tmem87a, Ganc, Capn3, Stard9, Trp53bp1, Ell3, Ctdspl2, Mageb3, Duoxa2, Duox2, ENSMUSG00000081219, Gatm, Slc24a5, Myef2, Eid1, Sppl2a, Blvra, Dusp2, Bcl2l11, Gm14011, Vinac1, Polr1b,
ENSMUSG00000081888, Stk35, Snrpb, Nop56, Ubox5, Fastkd5, Lzts3, Atrn, ENSMUSG00000085566, Cenpb, Rnf24, ENSMUSG00000083671, Gm14282, Snap25, Jag1, Btbd3, Ndufaf5, Esf1, Macrod2, Flrt3, ENSMUSG00000074763, Kif16bos, Banf2, Polr3f, Dzank1,
ENSMUSG00000083014, Naa20, Insm1, Nxt1, Gzf1, Acss1, E130215H24Rik, Gm14142, Ninl, Nanp, Tmem74b, Psmf1, Slc52a3, Trib3, Sox12, ENSMUSG00000093306, Tm9sf4, Kif3b, Nol4l, ENSMUSG00000083732, Zfp341, ENSMUSG00000097602, Chmp4b, Gm14215, a,
2310005A03Rik, Itch, Pigu, Mir695, ENSMUSG00000085317, Trpc4ap, Ergic3, 6430550D23Rik, Cpne1, Rbm12, Gm28036, Rbm39, Norad, Gm37790, Mtcl2, Tti1, Rprd1b, Mafb, Top1, Gm16751, Sgk2, Pkig, Sdc4, Slc12a5, 1700025C18Rik,
Slc35h1, Slc13a3, Prex1, Ddx27, B4galt5, Gm14249, ENSMUSG00000085949, Rbm38, Gm20490, Zbp1, Ankrd60, Rab22a, Ppp4r1l-ps, Stx16, Gm14325, Gm14326, Lsm14b, Lama5, Rps21, Mir3091, Ogfr, Slc17a9, Mir124a-3, ENSMUSG00000098051, Arfgap1,
Ppdpf, Zfp512b, Prpf6, Polr3k, Gm17308, Fabp9, Gm37389, Impa1, E2f5, Sirpd, Sirpb1a, Sirpb1c, Mir124a-2, Mir124-2hg, Gm37979, Mtfr1, ENSMUSG00000048106, Cp, Gm43675, Gm43674, Gm43672, Naaladl2, Nlgn1, Fndc3b, Pld1,
Mir466q, Eif5a2, 1700112D23Rik, ENSMUSG00000085702, Gm15462, Gpr160, Zmat3, Ndufb5, Mrpl47, ENSMUSG00000084530, Mir1897, Atp11b, Dcun1d1, Exosc9, Gm12534, Afg2a, Nudt6, Gm42753, Gm20755, ENSMUSG00000105359, ENSMUSG00000105360, Plk4, 6430590A07Rik, ENSMUSG00000105258, ENSMUSG00000105297,
Gm37209, Mgarp, Ndufc1, ENSMUSG00000065070, Gm37526, ENSMUSG00000102510, Cog6, Rfxap, Spart, Gm42608, Serp1, Eif2a, ENSMUSG00000106553, ENSMUSG00000105226, Gm38326, Gm36985, P2ry1, ENSMUSG00000102564, Rap2b, Gm37696, Miso1, Kcnab1, Gm37131, Gm37330, Gm17952,
Gm43516, Rsrc1, Mlf1, Gfm1, Rarres1, Gm37685, Fstl5, Etfdh, 4930579G24Rik, Gm42476, Pdgfc, Rbm46, Gm38313, Lrba, Gm8869, Gm37855, Arhgef11, ENSMUSG00000093230, Insrr, Mrpl24, Gpatch4, Mir7011, Sema4a, Ubqln4, Lamtor2,
Gm17146, 1500004A13Rik, Entrep3, ENSMUSG00000086718, Mir92b, Efna3, Efna4, ENSMUSG00000097004, Lenep, Ube2q1, Jtb, Ints3, Npr1, Gm37752, Lce1f, Crct1, S100a10, Gm37430, Them4, Lingo4, Tuft1, ENSMUSG00000085250, ENSMUSG00000084846, Vps72, Mir8099-1,
Tnfaip8l2, Sema6c, Mindy1, Aph1a, Vps45, Gm22027, Gm42743, H3c13, Gm20628, H2bc18, ENSMUSG00000097539, Pex11b, Gm42957, Fmo5, Gm17651, Sec22b, Gm15999, Hmgcs2, Wars2, Atp1a1, Gm43241, Nr1h5, Bcas2, ENSMUSG00000054379, Trim33,
Gm43061, Gm42696, ENSMUSG00000084653, Gm29572, Gm43331, ENSMUSG00000074344, I830077J02Rik, ENSMUSG00000105277, Cd53, AI504432, ENSMUSG00000084640, Eps8l3, Gstm2, Gstm1, ENSMUSG00000083462, ENSMUSG00000088185, Gm43435, Wdr47, Prmt6, ENSMUSG00000105509, Gm22337, Gm43106, Gm6649, Gm29736, Plppr5,
Gm42664, ENSMUSG00000098097, Cnn3, A730020M07Rik, Gm43608, Dnttip2, ENSMUSG00000057359, Mir760, ENSMUSG00000105057, Gm42836, Gm43568, Arln, 4933405D12Rik, Myoz2, Mettl14, Ndst4, Gm43011, Gm42514, ENSMUSG00000088537, Ap1ar, Gm43653, ENSMUSG00000105550, Pitx2, Egf, Casp6,
Gm42837, Ostc, Lef1, Hadh, Gm42880, Aimp1, Tbck, ENSMUSG00000097911, ENSMUSG00000104530, Bdh2, Cisd2, Nfkb1, Gm42822, Stpg2, Gbp5, Pkn2, 9530052C20Rik, Gm43646, Gm43612, Gm38006, Gm42704, ENSMUSG00000105279, Selenof, Hs2st1, Znhit6,
2410004B18Rik, Gm25627, Ctbs, Adgrl2, Gm43573, ENSMUSG00000084343, Miga1, 5730460C07Rik, Cryz, Tyw3, Gm38139, Lrrc40, Gm43362, Tmem68, Tgs1, ENSMUSG00000083186, Fam110b, Gm11797, Ca8, Asph, ENSMUSG00000092724, ENSMUSG00000085558, Cibar1, Otud6b, Tmem64,
Decr1, Cpne3, Tstd3, ENSMUSG00000083785, ENSMUSG00000046219, Gm11906, Epha7, ENSMUSG00000087316, Gm11916, Map3k7, ENSMUSG00000083872, Bach2os, Ankrd6, Rngtt, Gm11934, Cnr1, Slc35a1, Zfp292, Rigi, Tzmp1, Topors, Aptx, ENSMUSG00000094959, ENSMUSG00000095871, Mir5123,
Bag1, Chmp5, Nfx1, Nol6, Dcaf12, Dctn3, Galt, Fancg, Atp8b5, ENSMUSG00000087142, Fam221b, Tmem8b, Tomm5, Frmpd1, Trmt10b, Dcaf10, Anp32b, Trim14, Gm16731, Gm568, ENSMUSG00000087500, Gm12434, Rnf20, Smc2, Smc2os,
Nipsnap3b, 4930522O17Rik, Fktn, Tal2, n-R5s185, ENSMUSG00000084404, Tmem245, Gm12530, Svep1, Zkscan16, Gng10, ENSMUSG00000083979, Susd1, Hsdl2, E130308A19Rik, Wdr31, Alad, ENSMUSG00000086139, Orm3, Frmd3, Kdm4c, ENSMUSG00000085482, Nfib, Gm11185, Snapc3,
Psip1, Ccdc171, Rraga, Plin2, Rps6, Gm13273, Gm13282, ENSMUSG00000054351, Gm49890, Cdkn2a, Gm12635, Caap1, Ift74, Patj, Atg4c, ENSMUSG00000070891, Itgb3bp, Ror1, Gm12706, Ube2uos, Gm12801, Dnajc6, Leprot, Slc35d1, Plpp3,
ENSMUSG00000082768, Gm53010, Fam151a, Acot11, Tmem59, Tceanc2, Yipf1, Magoh, Scp2, Zyg11b, Zfyve9, Mir761, Foxd2, Foxd2os, Gm24045, Atpaf1, Faah, Rad54l, ENSMUSG00000028700, Ccdc17, C530005A16Rik, Ccdc163, Mmachc, Urod, Hectd3,
Gm22980, Snord38a, Rps8, ENSMUSG00000094405, Ipo13, 9530034E10Rik, Hyi, Med8, Szt2, Gm12862, ENSMUSG00000086683, Zfp691, Ccdc30, Ppcs, Zmynd12, Rimkla, Foxj3, Frg2f1, Guca2a, Guca2b, Hivep3, Scmh1, Gm23540, Ppt1, ENSMUSG00000086443,
Trit1, ENSMUSG00000089588, Utp11, Mtf1, Dnali1, Meaf6, Gm12932, Csf3r, Zmym1, Tmem35b, Dlgap3, Csmd2, Tssk3, Fam229a, Tmem234, Eif3i, Gm12967, ENSMUSG00000099322, Fabp3, ENSMUSG00000073752, Sdc3, Ptpru, Mecr, Srsf4, ENSMUSG00000083368,
Taf12, Rab42, ENSMUSG00000080615, Trnau1ap, Phactr4, Gm12981, Themis2, Ppp1r8, Mir7017, Slc9a1, Mir5122, Trnp1, Gpatch3, Zdhhc18, Arid1a, Dhdds, Ubxn11, Extl1, Pafah2, 1700021N21Rik, Rsrp1, ENSMUSG00000085002, Mir700, Grhl3, Eloa,
ENSMUSG00000088614, Id3, ENSMUSG00000066178, Ephb2, Gm13010, Kif17, Otud3, Gm16287, Akr7a5, Slc66a1, Gm50453, Sdhb, Necap2, Fbxo42, ENSMUSG00000048406, Efhd2, Gm29367, ENSMUSG00000085922, Gm13053, ENSMUSG00000081838, Dhrs3, 2510039O18Rik, Pex14, Cenps, Tmem201,
Slc25a33, Spsb1, H6pd, Slc45a1, Dnajc11, Gpr153, Hes3, Icmt, Rnf207, Tnfrsf14, Faap20, Gnb1, Fndc10, Mxra8, Mxra8os, Ints11, Cptp, Ube2j2, Tnfrsf4, Gm16008, AW011738, Perm1, Samd11, ENSMUSG00000111895, Cdk6,
Krit1, Ankib1, Cyp51, ENSMUSG00000093159, Steap2, Steap1, Rundc3b, Crot, ENSMUSG00000099209, Gm37153, Tmem243, Dmtf1, Gm42909, Gm6650, Speer4e1, Speer4cos, Gm42451, Sema3c, Ptpn12, Gm42660, Napepld, Rint1, ENSMUSG00000086729, ENSMUSG00000086769, Fastk,
Agap3, ENSMUSG00000104190, 1700022A21Rik, Prkag2, Gm43776, Rbm33, Shh, 9530036O11Rik, ENSMUSG00000088150, Gm42450, A230098N10Rik, Selenoi, Agbl5, Khk, Preb, Dnajc5g, ENSMUSG00000101678, Gtf3c2, Nrbp1, AI839979, Gm43809, Gm43811, Gm10463, ENSMUSG00000107078, Gm43312,
Gm43852, Prr14l, Depdc5, Ywhah, Gm43850, Ctbp1, Nsd2, Hgfac, Bloc1s4, Gm43701, Evc2, Msx1, Gm22249, Zfp518b, 4930513D17Rik, Hs3st1, Fbxl5, Gm43182, Gm42555, Gm42983, ENSMUSG00000105136, Gm43507, Gm43509, Fam184b, 9630001P10Rik,
Kcnip4, Gm43175, Gm43176, Sod3, Pi4k2b, Zcchc4, ENSMUSG00000088646, Stim2, Gm17977, Gm43392, Gm25608, Gm43627, Klhl5, Rfc1, Gm42725, Pds5a, N4bp2, ENSMUSG00000106978, Gm22929, ENSMUSG00000084544, Shisa3, ENSMUSG00000106947, Gnpda2, Nfxl1, Sgcb,
Gm43799, Scfd2, Fip1l1, Gm18345, Gm38180, Srd5a3, Cracd, Arl9, Hopx, ENSMUSG00000087541, ENSMUSG00000096303, Sult1b1, Smr2l, Gm43432, Mob1b, Mkrn1-ps1, Gm9958, ENSMUSG00000106863, Gm19619, Uso1, Shroom3, Septin11, Gm43173, ENSMUSG00000083700, Gm43147,
Gm43145, ENSMUSG00000105801, ENSMUSG00000089659, Enoph1, Sec31a, Hpse, 1700016H13Rik, Hsd17b13, ENSMUSG00000106301, Cdc7, Tgfbr3, Brdt, Gm26692, ENSMUSG00000105421, Gfi1, ENSMUSG00000090030, Tmed5, Dr1, ENSMUSG00000072769, ENSMUSG00000106028, ENSMUSG00000094409, ENSMUSG00000072762, Chfr, Pole, Pxmp2,
Ddx51, Noc4l, Ttc28, Mn1, Gm26953, ENSMUSG00000098395, ENSMUSG00000099235, Ccdc121rt3, ENSMUSG00000106191, Sart3, Iscu, Coro1c, Gm42797, Ssh1, Gm9936, Oasl2, Cabp1, Gm13842, ENSMUSG00000090728, ENSMUSG00000086047, Tesc, Fbxw8, Spring1, Rnft2, ENSMUSG00000093041,
4930413E15Rik, Ddx54, Rita1, Dtx1, Oas1g, Ptpn11, Gm43420, Mapkapk5, Adam1a, Gm42878, ENSMUSG00000104872, Pheta1, ENSMUSG00000104719, Cux2, Hvcn1, Anapc7, Gm43360, Gm22965, Ift81, A930024E05Rik, Gm38102, Lrrc43, Kntc1, Rsrc2, ENSMUSG00000105875,
Hip1r, Abcb9, Arl6ip4, Sbno1, ENSMUSG00000099144, Gm37415, Rilpl2, Rilpl1, Gm43034, Ddx55, Ncor2, Ubc, Gm10382, Gm42980, Zfp11, Nupr2, Gm42996, Castor2, Gm15627, Rcc1l, B230377A18Rik, Gtf2ird1, Gm42882, Mir7228, Limk1,
9030607J07Rik, Bud23, Dnajc30, Gm42731, ENSMUSG00000092402, Ap1s1, Slc12a9, Pop7, 9130604C24Rik, ENSMUSG00000106237, Gigyf1, Zfp113, Mblac1, Trappc14, 6330418K02Rik, ENSMUSG00000098690, Adap1, Cox19, ENSMUSG00000087248, Mad1l1, ENSMUSG00000105633, ENSMUSG00000105845, Sdk1, Spdye4b, Rbak,
BC030343, Zdhhc4, ENSMUSG00000089889, Kdelr2, Gm20635, Nptx2, Kpna7, Gm43563, Rpl21, Gtf3a, Mtif3, 8430423G03Rik, Gm15408, Gm43332, Alox5ap, Tex26, B3glct, Gm43452, Fry, Gm43690, Vmn2r18, Gm43129, ENSMUSG00000106734, Gm37883, Pdk4,
Sdhaf3, Gm26774, Asns, C1galt1, Mios, A430035B10Rik, Ica1, Phf14, Gm44129, Tmem106b, Mdfic, Capza2, Gm43533, Wnt2, Gm15594, Cped1, Wasl, Gpr37, Gcc1, Rbm28, Garin1b, Ccdc136, ENSMUSG00000092956, Tnpo3, Nrf1,
Ube2h, 1700095J07Rik, ENSMUSG00000086854, Copg2, ENSMUSG00000085321, ENSMUSG00000104030, ENSMUSG00000086922, Mkln1, Mkln1os, Plxna4os1, Plxna4, Gm13852, ENSMUSG00000106873, Exoc4, Gm1401, Parp12, 4930599N23Rik, Rab19, ENSMUSG00000102622, Trbv10, Trbv12-1, Trbv13-1, Trbv13-3, Trbv17, Casp2,
Atp6v0e2, 1700026J14Rik, AI854703, Gimap1, Gm28053, ENSMUSG00000107481, Gm44226, Gm44764, Malsu1, Igf2bp3, Ccdc126, Hnrnpa2b1, Cbx3, 5730596B20Rik, Hoxa5, Hoxa3, Gm28308, Hoxa9, Hoxa10, ENSMUSG00000081872, Gm15573, Cpvl, ENSMUSG00000086946, Plekha8, Mturn,
Gm28402, Gm24230, Gars1, Pde1c, Lsm5, Vmn1r4, Gm25726, Gm43867, Ccser1, ENSMUSG00000097924, Mad2l1, Gm42889, Tacstd2, Igkv1-117, Igkv11-114, Igkv1-110, Igkv12-41, Spmip9, Krcc1, Gm44130, Chmp3, ENSMUSG00000107406, Mrpl35, Polr1a, Ptcd3,
ENSMUSG00000108371, Dnah6, ENSMUSG00000107440, Suclg1, Mir7232, Mir468, ENSMUSG00000109556, Sema4f, Loxl3, Dok1, Pcgf1, Lbx2, Bola3, Nagk, Zfp638, ENSMUSG00000107926, ENSMUSG00000088849, Mir705, Tgfa, Gm44941, ENSMUSG00000101655, Anxa4, Aak1, 2610306M01Rik, D6Ertd527e,
Hmces, Gm26636, Gm44187, Rpn1, Gata2, Abtb1, Gm15612, Podxl2, Vmn1r43, Vmn1r42, Zxdc, Gm44105, Hdac11, Xpc, Lsm3, Slc6a6, ENSMUSG00000087317, Mrps25, Gm43923, Slc25a26, Lrig1, Suclg2, Gm44065, Gm44104, Gm44108,
ENSMUSG00000097834, Gm43953, Chl1, Trnt1, ENSMUSG00000098674, Gm23244, Jagn1, Brk1, Irak2, Gm43963, Gm26982, Sec13, Gm15083, ENSMUSG00000107704, Tsen2, Alox5, Gm44076, Mir7043, Cxcl12, Zfp637, ENSMUSG00000093105, Fxyd4, ENSMUSG00000089115, Cacna1c, Erc1,
Gm16199, Wnk1, Ccdc77, Kdm5a, Il17ra, Hdhd5, Bcl2l13, Bid, Pex26, Gm44148, Slc6a12, Klrg1, Rps27a-ps3, Apobec1, Mir7231, Clec4e, Vmn2r26, 1700027F06Rik, Clstn3, C1rb, Phb2, Emg1, Tpi1, Gnb3, ENSMUSG00000065765,
ENSMUSG00000030337, 4930417O13Rik, Tnfrsf1a, Rad51ap1, 9330179D12Rik, Gm43636, ENSMUSG00000056771, Fkbp4, Gm10069, BC035044, Gm15987, ENSMUSG00000098359, Gm6590, Smim10l1, Gm17089, 4933406J09Rik, Gm44448, Crebl2, Fam234b, Grin2b, Gm26653, ENSMUSG00000071141, Atf7ip, Gm44140, Gm44069,
Pde6h, Strap, ENSMUSG00000107679, Gm44086, Itpr2, Bmal2, ENSMUSG00000085355, Prkcg, Pirb, Ttyh1, Rdh13, Gm15494, Gm15873, Syt5, Gm18973, Cox6b2, Garin5b, Sbk2, Zfp524, Gm44973, Peg3, Usp29, ENSMUSG00000098657, Gm44697, Zik1,
Vmn1r-ps61, Gm45562, ENSMUSG00000092350, Gm45498, Vmn1r-ps63, Vmn1r78, Zfp551, Zfp606, ENSMUSG00000109724, Mzf1, Lig1, Zswim9, Dhx34, Zc3h4, Gm45510, Arhgap35, Gm29443, Ptgir, Pnma8a, Ppp5c, ENSMUSG00000086533, Irf2bp1, Fbxo46, Gipr, Mir330,
ENSMUSG00000089636, Ercc2, Ppp1r37, Gemin7, Zfp296, Clasrp, Apoc2, Ceacam19, Zfp111, Zfp61, Zfp94, Zfp428, Xrcc1, Phldb3, Gm4598, Gm44970, Bckdha, Exosc5, Snrpa, Actmap, Gm44641, ENSMUSG00000108592, Zfp59, Zfp780b, Psmc4,
Eid2, Timm50, Nccrp1, Gm44617, Gm26604, Fam98c, ENSMUSG00000099098, Psmd8, Yif1b, Zfp940, Gm26554, Zfp383, Zfp74, ENSMUSG00000063623, Zfp82, Kmt2b, Mir3569, Cox6b1, Rbm42, Cd22, Gramd1a, Uba2, Pdcd2l, Garre1, Lsm14a,
ENSMUSG00000108732, Chst8, ENSMUSG00000093153, Nudt19, Rgs9bp, Pdcd5, ENSMUSG00000108334, ENSMUSG00000108332, Gm44573, Gm38199, Zfp976, Zfp975, Siglecl2, Cd33, Klk8, Klk1b7-ps, Emc10, Garin5a, Myh14, Fuz, Pih1d1, Aldh16a1, Trpm4, Bcat2, Lmtk3,
Grwd1, ENSMUSG00000110020, Tmem143, Syngr4, Gm45674, Gtf2h1, Hps5, Ldha, Spty2d1, Gm32031, Mrgprb2, ENSMUSG00000108950, Htatip2, Prmt3, Fancf, Siglech, Atp10a, Ube3a, ENSMUSG00000096893, ENSMUSG00000093170, Mir344-2, Mkrn3, Peg12, Gm27252, E030018B13Rik,
Gm32633, Mir211, Gm23042, Gm44755, Gm44668, Gm38584, Gm44808, Mctp2, Gm28744, ENSMUSG00000108345, Gm44645, Chd2, Fam174b, ENSMUSG00000091890, Gm45004, Mrps11, Mrpl46, Gm26646, Arpin, Gm21057, Gm45206, Cib1, Gdpgp1, Ngrn, Vps33b,
Hddc3, Man2a2, Fes, Sec11a, Zfp592, Gm44899, Ramac, 3110040N11Rik, Gm45845, Gm45016, Hdgfl3, Gm20744, Sh3gl3, Gm45089, Mex3b, ENSMUSG00000109383, A530021J07Rik, Mesd, Gm49493, Abhd17c, ENSMUSG00000097016, Gm45223, Ccdc89, Gm45201, Tenm4,
Ndufc2, Clns1a, Rsf1os2, Myo7a, ENSMUSG00000097749, Emsy, ENSMUSG00000109149, Gm18943, Gm45591, ENSMUSG00000097974, ENSMUSG00000053360, Kcne3, P4ha3, Ppme1, C2cd3, Gm37716, ENSMUSG00000099137, Coa4, Fam168a, Gm44545, P2ry2, ENSMUSG00000109171, Gm45548, Clpb, Gm45319,
Folr1, ENSMUSG00000093388, Stim1, Rrm1, Or55b10, Or52b3, Gm45689, ENSMUSG00000096906, ENSMUSG00000085700, Or51a10, Or52u1, Smpd1, Gm22504, Ilk, Mrpl17, Ppfibp2, Cyb5r2, Ovch2, ENSMUSG00000109107, Lmo1, Akip1, Ipo7, Gm25636, 1600010M07Rik, Gm45515,
Galnt18, Usp47, Gm18780, Rras2, Psma1, Pde3b, 4933406I18Rik, Cyp2r1, Plekha7, Snord14a, Rps13, Gm44777, Gm32676, ENSMUSG00000088116, Rps15a, Gm45236, Gde1, Knop1, Iqck, Acsm3, Gm15774, Mettl9, Gm44901, Scnn1g, Gga2,
Ndufab1, Dctn5, Palb2, Prkcb, Gm44745, Cacng3, Gm45847, Gm45846, ENSMUSG00000085899, Gm4973, Il4ra, Katnip, Gtf3c1, Gm25579, Slx1b, ENSMUSG00000108357, Taok2, Tmem219, Zg16, Zfp553, Zfp764, Gm45110, Fbrs, Srcap, 1700008J07Rik,
Zfp629, Prss53, Gm21974, Vkorc1, Fus, Gm22809, ENSMUSG00000108531, Gm32816, Ate1, Htra1, Bub3, Gpr26, Gm15718, Uros, Bccip, ENSMUSG00000109635, ENSMUSG00000108478, Dock1, Ebf3, 4930543N07Rik, Ppp2r2d, Mapk1ip1, Dpysl4, Pwwp2b, Caly,
Fuom, Sirt3, Psmd13, Tmem80, Gm25725, Gatd1, Slc25a22, Ap2a2, Muc6, Ctsd, Tnnt3, Mrpl23, H19, ENSMUSG00000098816, Phlda2, Gm23297, Tnfrsf26, E230032D23Rik, Ano1, ENSMUSG00000103394, Gm44929, Pex11g, Prr36, Map2k7, Gm49320,
Shcbp1, Gm44784, Gm32540, 3930402G23Rik, Col4a1, Col4a2, ENSMUSG00000110245, ENSMUSG00000109995, Gm45680, Tubgcp3, 4931415C17Rik, Slc9d1, Dcun1d2, ENSMUSG00000107742, Cdc16, Cln8, Arhgef10, BB014433, Mcph1, Gm21769, Gm20797, Atp7b, Alg11, Ckap2, Thsd1,
Gm15346, Kat6a, Golga7, Sfrp1, Gm45164, Tacc1, Ddhd2, Gm17484, Kcnu1, Rnf170, Hook3, Gm45692, Gm31898, Brf2, Dusp26, Mak16, LOC139432820, ENSMUSG00000109880, Gm45625, Eri1, AI429214, Gm5345, Gm37972, Tlr3, Gm45542,
ENSMUSG00000084954, Casp3, Gm16675, Gm45830, Vegfc, Hdnr, ENSMUSG00000110419, Galntl6, Mfap3l, Hpf1, Gm16179, Sh3rf1, Ddx60, Gm45418, Spock3, Naf1, Csgalnact1, Atp6v1b2, Atp13a1, Pbx4, Borcs8, Rfxank, ENSMUSG00000079033, ENSMUSG00000087408, Comp,
Crtc1, Fkbp8, Lrrc25, Pgpep1, Jund, ENSMUSG00000080058, Rab3a, Mast3, Il12rb1, Mrpl34, Bst2, Tmem221, Pgls, Unc13a, Zfp709, Zfp882, Hsh2d, Eps15l1, Gm45779, Cherp, Med26, Sin3b, F2rl3, Gm45286, Slc10a7,
Rbmxl1, Lsm6, Smad1, Gm9725, Or10k2, Ndufb7, Gm18001, Adgre5, Gm45778, Misp3, Mir27a, Mir24-2, Mir23a, Gm26532, Mir3074-2, Trmt1, Rad23a, Mast1, Rtbdn, ENSMUSG00000118643, 4921524J17Rik, 1700051O22Rik, Neto2, Mir8109, ENSMUSG00000106513,
Lonp2, Gm27168, Gm10637, Sall1, Gm6658, Gm45662, Rpgrip1l, Fto, Crnde, Lpcat2, Ces1a, Amfr, Bbs2, Mt4, Mt3, Gm15889, Nlrc5, Ccdc102a, Adgrg3, Gm31036, Gm45854, ENSMUSG00000109997, Cmtm4, Dync1li2, ENSMUSG00000110630,
Ciao2b, ENSMUSG00000080021, Cenpt, Dpep2nb, Dus2, Ddx28, Pla2g15, Slc7a6os, Prmt7, ENSMUSG00000054069, ENSMUSG00000060019, Utp4, Chtf8, Derpc, Cog8, Nip7, Terf2, Mir7075, Cyb5b, Nqo1, Zfhx3, Gm38042, Gm38318, Hp, Il34,
ENSMUSG00000085068, Cog4, Sf3b3, Fcsk, ENSMUSG00000084808, Cfdp1, Tmem170, Tmem231, Adat1, Gm22827, Syce1l, Pkd1l2, Gm20694, Mphosph6, ENSMUSG00000074065, ENSMUSG00000087707, Dnaaf1, Hsdl1, Atp2c2, Gm15684, Zdhhc7, A130014A01Rik, ENSMUSG00000080549, Irf8, Gm45833,
Slc7a5, ENSMUSG00000074052, Banp, Gm27011, Zfpm1, Cyba, Cbfa2t3, Spata2l, Fanca, Tubb3, Def8, Drc4, ENSMUSG00000095723, 4732419C18Rik, Gm45866, Ccsap, Sprtn, Tsnax, Gm16237, Sipa1l2, Ntpcr, Coa6, Tarbp1, Itgb1, Gm10720,
Gm17535, Mir101c, Gria4, Pdgfd, Dcun1d5, Dync2h1, Gm47741, Mmp7, Tmem123, Birc3, Gm20416, Cep126, Trpc6, Pgr, Endod1, Gm47321, Gm47319, ENSMUSG00000111540, Fut4, Bkgd, Taf1d, Gm24455, Gm24299, Gm48142, Fat3,
Zfp426, Ubl5, Col5a3, Cdc37, Atg4d, Ap1m2, Dnm2, AB124611, Angptl8, Rgl3, Zfp653, Gm16845, Gm49318, Acp5, 1810064F22Rik, ENSMUSG00000110759, Matcap2, Rp9, Bbs9, Bmper, Gm8031, Gm48272, Gm25861, Adamts15, Aplp2,
ENSMUSG00000111771, Gm47775, 4930581F22Rik, ENSMUSG00000110774, Cdon, Ddx25, Pus3, Robo3, Or8b1, Or8b3b, Or8b55, Or8g37, Or8g2b, Zfp202, Gm48710, Gm35835, Gm48814, ENSMUSG00000111511, ENSMUSG00000096114, D630033O11Rik, Gm47345, Thy1, Rps25, Trappc4, Cxcr5,
Gm47230, Jaml, Fxyd2, Bud13, Nnmt, Zw10, ENSMUSG00000105991, ENSMUSG00000110916, Alg9, Hoatz, Btg4, Pou2af1, Gm47854, AI593442, Npat, Atm, Dmxl2, Dnaja4, Skic8, Crabp1, Ube2q2, Fbxo22, Scaper, Gm7435, Tspan3,
ENSMUSG00000097111, Gm47175, Ptpn9, Man2c1, Man2c1os, Scamp5, Fam219b, ENSMUSG00000097445, Cyp1a1, Edc3, Cyp11a1, Loxl1, Rps11-ps1, Gm49759, Myo9a, Senp8, Uaca, Glce, Mir5133, Gm47262, Smad3, Gm24289, Dis3l, ENSMUSG00000104953, Dennd4a,
Hacd3, ENSMUSG00000095892, Clpx, Zfp609, Pclaf, Ciao2a, Herc1, ENSMUSG00000089450, Vps13c, Rora, Gm4978, Gcnt3, Fam81a, Myo1e, Mindy2, Gm10642, ENSMUSG00000096160, Polr2m, Cgnl1, Gm37955, Pygo1, Gm44503, Dnaaf4, Ccpg1, Pierce2,
Rsl24d1, ENSMUSG00000110919, Ddx43, ENSMUSG00000090724, Gm47430, Gm47499, Gm47501, Gm10635, Cdc50a, 4930429F24Rik, Myo6, Gm37837, ENSMUSG00000099266, Gm35548, Irak1bp1, ENSMUSG00000102882, Gm37307, Sh3bgrl2, Elovl4, Gm26146, Prss35, Snap91, ENSMUSG00000094263, Zfp949, Tmed3,
ENSMUSG00000102406, Plscr2, Plscr4, 4933400C23Rik, Chst2, Atr, 1700065D16Rik, ENSMUSG00000101615, Slc25a36, 4930422M22Rik, Gm28087, Armc8, Msl2, Rab6b, Gm29154, Uba5, Acad11, Gm46999, Acp3, ENSMUSG00000100346, Pik3r4, Col6a5, Mir135a-1, ENSMUSG00000086296, Wdr82,
Gm28111, Rbm15b, Zmynd10, Hyal2, Gm9917, Hyal1, Gnai2, Rbm5, Mon1a, Gm23856, Traip, Apeh, Dag1, Klhdc8b, Ccdc71, Qrich1, Mir425, P4htm, Nckipsd, Celsr3, Nme6, ENSMUSG00000070282, Camp, Gm4644, Dhx30,
Mir6236, Elp6, Kif9, Klhl18, Ccdc12, Als2cl, Tmie, Lrrc2, Gm43814, Ccrl2, ENSMUSG00000089718, Gm47950, Bcl2a1c, Dync1li1, ENSMUSG00000052724, Cmtm7, Stt3b, Gm31410, Gm45897, Acaa1a, Acvr2b, Gm24044, Eif1b, D830035M03Rik, ENSMUSG00000111816,
ENSMUSG00000111533, ENSMUSG00000110730, Gm39460, Ulk4, ENSMUSG00000110863, Trak1, Sec22c, Ccdc13, Lars2, Limd1, Gm2774, Ccr5, Mir500, Otud5, Pqbp1, Timm17b, Tbc1d25, Otc, AA414768, Jade3, Usp11, Gm5124, Lonrf3, Slc25a5, Lamp2,
Prr32, Sash3, Rab33a, Gpr119, Enox2, Firre, Rap2c, Mbnl3, Phf6, AW822252, ENSMUSG00000058932, Gm14633, Mmgt1, F9, Tmem185a, ENSMUSG00000085284, Hmgb3, Haus7, Slc6a8, Bcap31, Abcd1, Naa10, Hcfc1, Mecp2, Flna,
Gm8522, Dxz4, Gm14748, Gm14742, Gm14770, Arx, Pcyt1b, Fam90a1b, Apoo, Maged1, Gspt2, Mir223hg, Yipf6, Stard8, Eda, Nono, Pin4, Rps4x, Rps12-ps1, Abcb7, Uprt, Gm22090, Gm14824, Atrx, Atp7a,
Hmgn5, Sh3bgrl, Pou3f4, Apool, ENSMUSG00000084875, Cstf2, Cenpi, Timm8a1, Armcx4, B230119M05Rik, Armcx3, Tceal5, Tmsb15l, Tmsb15b1, Slc25a53, Fam199x, Rnf128, Gm15012, Nxt2, ENSMUSG00000071680, Pak3, Alg13, Amot, Vcf2, Iqsec2,
Shroom2, Sat1, Acot9, Prdx4, Map7d2, Adgrg2, Phka2, Rs1, Cdkl5, Nhs, Txlng, Siah1b, ENSMUSG00000084689, Gm22023, Piga, Gpm6b, Prps2, Asmt, ENSMUSG00000101059
